Organism: Mus musculus
Source: Rat Genome Database disease ontology annotations
Evidence codes: IEP expression pattern; ISO sequence orthology

Genes annotated directly (5):
- Abo (ABO, alpha 1-3-N-acetylgalactosaminyltransferase and alpha 1-3-galactosyltransferase): ISO PMID:2142987
- Alb (albumin): ISO from CTD PMID:24270252
- Hbb-b1 (hemoglobin, beta adult major chain): ISO from CTD PMID:24270252
- Il5 (interleukin 5): IEP PMID:21912714
- Trf (transferrin): ISO from CTD PMID:24270252

Further genes annotated to more specific terms (10):
H2-Eb1, Il4, Cd274, Tlr2, H2-Ab1, Hba-a2, Tlr4, Igf2, Pdcd1, Timd4

Disease: echinococcosis
A parasitic helminthiasis infectious disease that involves parasitic infection of humans and domestic animals caused by the larval stages of tapeworms of the genus Echinococcus in the liver, lungs, spleen, brain, heart and kidneys.
Identifier: DOID:1496
Synonyms: echinococcal disease; echinococcoses; Hydatid Cyst; Hydatid Cysts; hydatid disease; Hydatidoses
Parent terms: is a parasitic helminthiasis infectious disease; is a Cestode Infections
Child terms with annotated genes: alveolar echinococcosis (5); cystic echinococcosis (6); Hepatic Echinococcosis (7)
